calcium-dependent protein serine/threonine kinase activity
Xenopus tropicalis, Gene Ontology annotations

Calcium-dependent catalysis of the reactions: ATP + a protein serine = ADP + protein serine phosphate; and ATP + a protein threonine = ADP + protein threonine phosphate.

Identifier: GO:0009931
Parent terms: is a protein serine/threonine kinase activity
Child terms with annotated genes: calcium,diacylglycerol-dependent serine/threonine kinase activity (1)
Aspect: molecular function
Evidence codes: IBA biological aspect of ancestor

Genes annotated directly (2):
- mknk1 (MAP kinase interacting serine/threonine kinase 1): enables, IBA
- mknk2 (MAPK interacting serine/threonine kinase 2): enables, IBA

Further genes annotated to more specific terms (1):
- prkcb (protein kinase C beta)
